GO term: histone H2AX kinase activity
Species: Bos taurus
Database: Gene Ontology annotations
Description: Catalysis of the transfer of a phosphate group to a histone variant H2AX.
Identifier: GO:0141003
Parent terms: is a histone kinase activity
Child terms with annotated genes: histone H2AXS139 kinase activity (1); histone H2AXY142 kinase activity (1)
Aspect: molecular function
Evidence codes: ISS sequence or structural similarity

Genes annotated directly (1):
- VRK1 (VRK serine/threonine kinase 1): enables, ISS

Further genes annotated to more specific terms (2):
- BAZ1B (bromodomain adjacent to zinc finger domain 1B)
- ATR (ATR serine/threonine kinase)
